microRNA set: Ppp3ca
Species: Mus musculus
Database: miEAA, miRTarBase mature

microRNAs (2):
- mmu-miR-30e-5p
- mmu-miR-499-5p
